Relations of Homo sapiens SLC22A20P in curated interaction databases, through Pathway Commons

SLC22A20P interacts with NDUFA13 (IntAct/BioGRID) [PMID 24344204].